Organism: Rattus norvegicus
Source: Gene Ontology annotations
Aspect: biological process
Evidence codes: IEP expression pattern; ISO sequence orthology; ISS sequence or structural similarity

Genes annotated directly (12):
- Acot2 (acyl-CoA thioesterase 2): involved in, IEP PMID:18388199
- Ascl1 (achaete-scute family bHLH transcription factor 1): involved in, IEP PMID:9473334
- Errfi1 (ERBB receptor feedback inhibitor 1): acts upstream of or within, ISO
- Igf1: involved in, IEP PMID:2003595
- Il1r1 (interleukin 1 receptor type 1): involved in, IEP PMID:9233842
- Mapk1 (mitogen activated protein kinase 1): involved in, ISS; ISO
- Mapk3 (mitogen activated protein kinase 3): involved in, ISS; ISO
- Serpine1 (serpin family E member 1): involved in, IEP PMID:1333984
- Sftpa1 (surfactant protein A1): involved in, IEP PMID:19781387
- Sftpb (surfactant protein B): involved in, IEP PMID:19781387
- Spg21 (SPG21 abhydrolase domain containing, maspardin): acts upstream of or within, ISO
- Tpr (translocated promoter region, nuclear basket protein): involved in, ISS; ISO

Further genes annotated to more specific terms (57):
Zpr1, Zfp36l2, Syap1, Bag4, Eef1a1, Arpc2, Rasa1, Ptpn11, Git1, Erbb4, Zfp36, Stat5b, Becn1, Gstp1, Actr3, Akt1, Inpp5k, Fos, Cripto, Ptpn12, Plcg1, Garem1, Cflar, Grk2, Foxc1,
Id1, Hnrnpa1, Ptprv, Snai2, Bloc1s6, Erbb2, Dusp22, Med1, Myc, Zfp36l1, Sox9, Pde8a, Pax2, Baiap2, Cad, Vil1, Knstrn, Ireb2, Snx6, Ppp1r9b, Col1a1, Dab2ip, Dusp3, Mcm7, Cfl1,
Pdpk1, Iqgap1, Nucleolin, Muc5ac, Dab2, Igfals, Mars1

GO term: response to epidermal growth factor
Any process that results in a change in state or activity of a cell or an organism (in terms of movement, secretion, enzyme production, gene expression, etc.) as a result of an epidermal growth factor stimulus.
Identifier: GO:0070849
Synonyms: response to EGF stimulus; response to epidermal growth factor stimulus
Parent terms: is a response to growth factor
Child terms with annotated genes: cellular response to epidermal growth factor stimulus (59)
